# apical protein localization

Organism: Canis lupus familiaris
Source: Gene Ontology annotations
Aspect: biological process
Evidence codes: IBA biological aspect of ancestor; IEA electronic annotation

Any process in which a protein is transported to, or maintained in, apical regions of the cell.

Genes annotated directly (3):
- ATP8B1 (ATPase phospholipid transporting 8B1): involved in, IEA
- INSC (INSC spindle orientation adaptor protein): involved in, IBA; IEA
- JAM3 (junctional adhesion molecule 3): involved in, IEA

Identifier: GO:0045176
Synonyms: apical protein localisation; establishment and maintenance of apical protein localization; establishment and maintenance of protein localization in apical part of cell
Parent terms: is a intracellular protein localization
